recombinase activator activity (GO:0120230)
Mus musculus, miEAA, GO Annotations indirect mature

microRNAs (1):
mmu-miR-124-3p
